Organism: Homo sapiens
Source: Human Phenotype Ontology gene annotations

Genes with this phenotype in their diseases (7):
- ADAMTS2 (ADAM metallopeptidase with thrombospondin type 1 motif 2): Dermatosparaxis Ehlers-Danlos syndrome (ORPHA:1901, very frequent)
- ADAMTSL2 (ADAMTS like 2): Dermatosparaxis Ehlers-Danlos syndrome (ORPHA:1901, very frequent)
- CHST14 (carbohydrate sulfotransferase 14): Musculocontractural Ehlers-Danlos syndrome (ORPHA:2953, frequent)
- CSTA (cystatin A): Acral peeling skin syndrome (ORPHA:263534, occasional)
- DSE (dermatan sulfate epimerase): Musculocontractural Ehlers-Danlos syndrome (ORPHA:2953, frequent)
- TBL1XR1 (TBL1X/Y related 1): Pierpont syndrome (ORPHA:487825, frequent)
- TGM5 (transglutaminase 5): Acral peeling skin syndrome (ORPHA:263534, occasional)

Further genes annotated to more specific terms (9):
FGFR2, MRAS, ZNF469, C1R, PLOD1, FGFR3, LZTR1, RIT1, ATP6V0A2

Phenotype: Excessive wrinkling of palmar skin
Identifier: HP:0007605
Synonyms: Redundant, wrinkled skin of palms
Parent terms: is a Excessive wrinkled skin; is a Abnormal skin morphology of the palm
Child terms with annotated genes: Palmoplantar cutis laxa (9)
